# PMC12848361-BLOODA_ADV-2025-016529-mmc1.pdf-7-SETBP1_SETBP1

Organism: Homo sapiens
Source: Harmonizome dataset Rummagene Transcription Factor Associations 2026
Set type: transcription factor
Association: gene-transcription factor associations from automated text-mining of biomedical literature
Measurement: association by text-mining

Genes (16):
- CSF3R (colony stimulating factor 3 receptor)
- ETNK1 (ethanolamine kinase 1)
- ETV6 (ETS variant transcription factor 6)
- GATA2 (GATA binding protein 2)
- JAK2 (Janus kinase 2)
- KMT2A (lysine methyltransferase 2A)
- MPL (MPL proto-oncogene, thrombopoietin receptor)
- NOTCH1 (notch receptor 1)
- PHF6 (PHD finger protein 6)
- SF3B1 (splicing factor 3b subunit 1)
- SH2B3 (SH2B adaptor protein 3)
- SMC3 (structural maintenance of chromosomes 3)
- STAG2 (STAG2 cohesin complex component)
- STAT5B (signal transducer and activator of transcription 5B)
- U2AF1 (U2 small nuclear RNA auxiliary factor 1)
- ZRSR2 (zinc finger CCCH-type, RNA binding motif and serine/arginine rich 2)

Study: PMC12848361
